# heme degradation pathway

Organism: Rattus norvegicus
Source: Rat Genome Database Pathway Ontology annotations
Evidence codes: IDA direct assay

Those metabolic reactions involved in the degradation of heme - an iron-containing compound where the iron is complexed within a porphyrin heterocyclic ring, There are several kinds of hemes depending on the composition of their side chain. Heme serves as a prosthetic group for a number of proteins.

Genes annotated directly (1):
- Hmox1 (heme oxygenase 1): IDA PMID:15226268

Identifier: PW:0000413
Parent terms: is a heme metabolic pathway
